Gene group: Voltage-gated calcium channel subunits (CACN-SU)
Species: Drosophila melanogaster
Database: FlyBase gene groups
Identifier: FBgg0001888
Parent terms: subgroup of Voltage-gated ion channel subunits (VGIC); subgroup of Calcium channel subunits (CAC)
Child terms with annotated genes: Voltage-gated calcium channel accessory subunits (CACN-AC) (5); Voltage-gated calcium channel pore subunits (CACN) (3)

Voltage-gated calcium channel accessory subunits (CACN-AC) (5):
- Ca-Ma2d (Ca[2+] channel Muscle-specific alpha2/delta subunit)
- stol (stolid)
- stj (straightjacket)
- Ca-beta (Ca2+-channel-protein-beta-subunit)
- CG16868 (uncharacterized protein)

Voltage-gated calcium channel pore subunits (CACN) (3):
Ca-alpha1D Ca-alpha1T cac
